# embryonic rectum

Organism: Drosophila melanogaster
Source: Alliance of Genome Resources curated wild-type expression

Posterior domain of the embryonic hindgut, posterior to the large intestine.

Genes expressed here (50):
- mthl9 (methuselah-like 9): (embryonic stage 13, RNA in situ); (embryonic stage 14, RNA in situ); 2 more
- RpL3 (Ribosomal protein L3): (embryonic stage 16, RNA in situ); (embryonic stage 13, RNA in situ); 2 more
- CG7299 (uncharacterized protein): (embryonic stage 14, RNA in situ); (embryonic stage 15, RNA in situ); 2 more
- Hexo1 (Hexosaminidase 1): (embryonic stage 13, RNA in situ); (embryonic stage 15, RNA in situ); 2 more
- CG4702 (uncharacterized protein): (embryonic stage 16, RNA in situ); (embryonic stage 15, RNA in situ); 2 more
- Tsf2 (Transferrin 2): (embryonic stage 13, RNA in situ); (embryonic stage 14, RNA in situ); 2 more
- CG12268 (uncharacterized protein): (embryonic stage 15, RNA in situ); (embryonic stage 14, RNA in situ); 2 more
- crb (crumbs): (embryonic stage 16, immunohistochemistry) PMID:11784087
- Dr (Drop): (embryonic stage 16, RNA in situ); (embryonic stage 15, RNA in situ); 2 more
- trn (tartan): (embryonic stage 15, RNA in situ); (embryonic stage 13, RNA in situ); 2 more
- Dys (Dystrophin): (embryonic stage 14, RNA in situ); (embryonic stage 15, RNA in situ); 2 more
- mys (myospheroid): (embryonic stage 14, RNA in situ); (embryonic stage 16, RNA in situ); 2 more
- CG10657 (uncharacterized protein): (embryonic stage 14, RNA in situ); (embryonic stage 15, RNA in situ); 2 more
- CG17786 (uncharacterized protein): (embryonic stage 16, RNA in situ); (embryonic stage 13, RNA in situ); 2 more
- CG14107 (uncharacterized protein): (embryonic stage 14, RNA in situ); (embryonic stage 16, RNA in situ); 2 more
- Wnt4 (Wnt oncogene analog 4): (embryonic stage 16, RNA in situ); (embryonic stage 14, RNA in situ); 2 more
- Tmhs (Tetraspan membrane protein in hair cell stereocilia): (embryonic stage 13, RNA in situ); (embryonic stage 16, RNA in situ); 2 more
- Rab23 (Rab23): (embryonic stage 15, RNA in situ); (embryonic stage 16, RNA in situ); 2 more
- tkv (thickveins): (embryonic stage 15, RNA in situ); (embryonic stage 14, RNA in situ); 2 more
- CG34375 (uncharacterized protein): (embryonic stage 14, RNA in situ); (embryonic stage 15, RNA in situ); 2 more
- spz (spatzle): (embryonic stage 14, RNA in situ); (embryonic stage 13, RNA in situ); 2 more
- Delta (delta): (embryonic stage 16, RNA in situ); (embryonic stage 13, RNA in situ); 2 more
- Lgr1 (Leucine-rich repeat-containing G protein-coupled receptor 1): (embryonic stage 13, RNA in situ); (embryonic stage 14, RNA in situ); 2 more
- CG3588 (uncharacterized protein): (embryonic stage 15, RNA in situ); (embryonic stage 16, RNA in situ); 2 more
- CG12746 (uncharacterized protein): (embryonic stage 16, RNA in situ); (embryonic stage 14, RNA in situ); 2 more
- CG9411 (uncharacterized protein): (embryonic stage 15, RNA in situ); (embryonic stage 14, RNA in situ); 2 more
- CG31871 (uncharacterized protein): (embryonic stage 16, RNA in situ); (embryonic stage 13, RNA in situ); 2 more
- CG13284 (uncharacterized protein): (embryonic stage 15, RNA in situ); (embryonic stage 13, RNA in situ); 2 more
- dsx-c73A (doublesex cognate 73A): (embryonic stage 13, RNA in situ); (embryonic stage 16, RNA in situ); 2 more
- hh (hedgehog): (embryonic stage 13, RNA in situ) PMID:23041176
- spir (spire): (embryonic stage 16, RNA in situ); (embryonic stage 13, RNA in situ); 2 more
- Cyp18a1 (Cytochrome P450 18a1): (embryonic stage 13, RNA in situ); (embryonic stage 16, RNA in situ); 2 more
- AMPdeam (AMP deaminase): (embryonic stage 14, RNA in situ); (embryonic stage 16, RNA in situ); 2 more
- OtopLb (Otopetrin-like b): (embryonic stage 16, RNA in situ); (embryonic stage 13, RNA in situ); 2 more
- CG43366 (uncharacterized protein): (embryonic stage 15, RNA in situ); (embryonic stage 16, RNA in situ); 2 more
- ringer (ringmaker): (embryonic stage 16, RNA in situ); (embryonic stage 15, RNA in situ); 2 more
- Nmdmc (NAD-dependent methylenetetrahydrofolate dehydrogenase): (embryonic stage 15, RNA in situ); (embryonic stage 13, RNA in situ); 2 more
- CG7567 (uncharacterized protein): (embryonic stage 15, RNA in situ); (embryonic stage 13, RNA in situ); 2 more
- CG13082 (uncharacterized protein): (embryonic stage 16, RNA in situ); (embryonic stage 13, RNA in situ); 2 more
- chas (chascon): (embryonic stage 16, RNA in situ); (embryonic stage 13, RNA in situ); 2 more
- CG32354 (uncharacterized protein): (embryonic stage 15, RNA in situ); (embryonic stage 13, RNA in situ); 2 more
- knrl (knirps-like): (embryonic stage 16, RNA in situ); (embryonic stage 13, RNA in situ); 2 more
- mfas (midline fasciclin): (embryonic stage 14, RNA in situ); (embryonic stage 15, RNA in situ); 2 more
- Sarm (Sterile alpha and Armadillo motif): (embryonic stage 16, RNA in situ); (embryonic stage 14, RNA in situ); 2 more
- ap (apterous): (embryonic stage 15, RNA in situ); (embryonic stage 13, RNA in situ); 2 more
- CG17121 (uncharacterized protein): (embryonic stage 15, RNA in situ); (embryonic stage 14, RNA in situ); 2 more
- hui (hase und igel): (embryonic stage 15, RNA in situ); (embryonic stage 16, RNA in situ); 2 more
- dpy (dumpy): (embryonic stage 14, RNA in situ); (embryonic stage 15, RNA in situ); 2 more
- NC2beta (Negative Cofactor 2beta): (embryonic stage 15, RNA in situ); (embryonic stage 16, RNA in situ); 2 more
- fkh (fork head): (embryonic stage 14, RNA in situ); (embryonic stage 15, RNA in situ); 2 more

Identifier: FBbt:00005633
Parent terms: is a rectum; part of embryonic hindgut
